Organism: Rattus norvegicus
Source: Gene Ontology annotations
Aspect: biological process
Evidence codes: IBA biological aspect of ancestor; IEA electronic annotation; ISO sequence orthology; ISS sequence or structural similarity

Genes annotated directly (3):
- Gfus (GDP-L-fucose synthase): involved in, IEA; ISO
- Gmds (GDP-mannose 4, 6-dehydratase): involved in, ISS; IBA; IEA; ISO
- Slc35c1 (solute carrier family 35 member C1): involved in, ISO

GO term: 'de novo' GDP-L-fucose biosynthetic process
The chemical reactions and pathways resulting in the formation of GDP-L-fucose from GDP-D-mannose via GDP-4-dehydro-6-deoxy-D-mannose, requiring the functions of GDP-mannose 4,6-dehydratase (EC:4.2.1.47) and GDP-L-fucose synthase (EC:1.1.1.271).
Identifier: GO:0042351
Synonyms: 'de novo' GDP-L-fucose anabolism; 'de novo' GDP-L-fucose biosynthesis; 'de novo' GDP-L-fucose formation; 'de novo' GDP-L-fucose synthesis; GDP-L-fucose biosynthesis, de novo pathway; GDP-L-fucose biosynthetic process, de novo pathway
Parent terms: is a GDP-mannose metabolic process; is a GDP-L-fucose biosynthetic process
